Set: Resistance genes
Species: Homo sapiens
Database: Enrichr library Enrichr Users Contributed Lists 2020
Set type: gene lists contributed by users
Resource: https://maayanlab.cloud/Enrichr

Genes (451):
CMTM7, SMIM14, MUC1, FUZ, BMP2K, SYT1, FNDC5, CA13, KIF5A, APBA1, WDFY2, ULBP2, SUSD3, CLEC3B, TMTC1, TAS2R31, ZNF266, SORCS2, PARD6G, PARD6A, MIR17HG, MAP7D2, MOB3A, SESTD1, HOXA10,
SULT1A1, DDX12P, ADAT2, GSTA3, ASB2, PCDHA9, DGKH, NUP62CL, DUSP6, FAP, KIAA0513, GPLD1, SETD6, DBNDD2, SCFD2, MITF, WDR77, WASHC1, LRRC32, CYP4F3, ITGB1BP2, NR6A1, ISYNA1, KIT, ARHGEF28,
PCDHA6, TNFRSF10C, TMEM45B, EPHX1, FAS, GLB1L2, HHIPL2, MT2A, BACH2, CACNA1A, CES4A, CD226, SNHG18, ANTXR2, PRSS53, THSD1, GNGT1, CYP4F11, GADD45G, RNF183, CIMAP3, SEMA3A, ZNF341, CEP83, CSNK2A1,
FBXO41, NICN1, TAS2R19, TNFRSF10D, RAB40A, CYP4F2, CCDC73, PAPSS2, UPK3B, KIAA1958, UGT1A4, ULBP3, ZNF561, KLHL23, SH3BP5, BCL2, LOXL3, BEST1, RTTN, ETV4, FAM135A, AKR1C4, URB2, TLCD2, PLEKHD1,
ATAD5, CTDSPL, CCDC146, AKR1C3, ZNF679, MB, KRT81, PWP2, ZBTB32, GSTA2, TEKT5, AKR1B10, WASH4P, MAK, ABHD8, AR, ANG, OSGIN1, TP53I11, FBXW10B, SERPINF2, RBMS2, TAS2R20, DCST2, CAPRIN2,
SYNJ1, FOXD4L1, FOXD4L5, PCDHA13, TPH1, RFPL1, PAQR3, SERPINF1, DDX11, CCNJL, USP50, MAP3K7CL, P2RX5, ALKBH2, BIVM, GAL3ST2, KCNK3, IL9R, CDC25A, ACTR5, NUFIP1, FERMT1, MRPS31, DPEP1, TAS2R43,
SUSD1, AFP, L3MBTL1, PPM1H, SV2A, CRABP1, CMAHP, DAPK2, FJX1, KCNE5, NPNT, INPP5F, ERICH6B, LXN, MAP3K15, POLR2J2, OTUB2, ANO1, SPRED3, GPR62, JAG1, PRR22, DIAPH3, AKR1C1, JDP2,
CHFR, RAPSN, RAB38, THNSL1, ZNF486, KCNIP4, SNURF, ALDH3B2, MAP2, POLR2J3, RFX2, UGT1A3, ULBP1, CD320, RAPGEF3, SULT1A3, CSRP2, KBTBD7, ETV1, SAMD10, PRPH, FOXD4L3, ARL4C, CAB39L, CSNK2A3,
ARID3B, FZD3, CA12, RAB40AL, MEGF6, PRR19, RFPL4AL1, NRCAM, NECAB2, DUSP7, TNFRSF10A, ENTPD1, STAMBPL1, GSTA5, GSG1, TRIM31, SEC14L2, FBXW10, ZNF18, MBLAC1, SDK1, ZNF722, HSP90AB1, AKAP12, OAZ3,
SNX32, PHLDA1, EFNB1, DDX11L8, EYA4, RUNDC3A, TAS2R36, PPP1R3G, ATXN7L2, F2RL2, NEU3, RIN1, PDGFB, FAM186A, EXTL3, ZNF506, RAB40B, SPATA7, SULT1A4, GSTA1, ZSCAN30, CACNG4, GRIK2, MEIG1, PON3,
LEF1, ARRB1, IL17RD, PALM3, PDE7B, CCDC88B, DPYSL4, NLE1, KLF12, CARD14, TDRD3, DTX1, LINGO1, TRIM35, SULT1A2, SH3RF2, ZNF735, MEIS3P1, CC2D2A, WASH2P, IMPG1, DDN, ANKRD26, SLC9B2, HOMER1,
PPFIA4, ZC2HC1C, GALK1, PEX6, STK33, CCDC85A, SLC24A1, NEIL1, KIAA0319, TAS2R46, CREB3L1, HECW1, TAF4B, ST3GAL4, NPY1R, MEGF11, PCDHA8, ZNF703, TAS2R30, NEK3, METRNL, PREX1, ZNF136, HSP90AB3P, AP1S2,
OR2AG2, FRMD4A, CCDC110, ATP11C, CFAP126, TNFSF15, TAS2R50, B4GALNT3, CILP, TJP3, RFPL2, COL12A1, MON1A, FBXO36, UCP2, RCOR2, ATL1, TMEM240, IRAK1BP1, RFPL4A, DAW1, TSACC, ZNF462, C5AR1, TEX30,
SARDH, PDE8B, ZNF562, TRMT44, RNF125, PLCXD1, CYP1B1, NOTCH3, AKR1C2, MT1X, MEIS3, DSC2, USP49, FBN1, EREG, UGT1A5, TSPAN7, DEPTOR, HMOX1, ARL9, BRCA2, PANX2, SAMD11, TNFRSF10B, ZNF605,
CDADC1, HES7, AKR1B15, PCDH10, DOK3, KLF6, YPEL2, AANAT, FAM216A, ZNF670, FIBCD1, PSCA, DNAJC7, PCDHA10, FRAS1, KBTBD8, ZSCAN20, TRERF1, ARVCF, NAGS, LAT2, RFPL3, TAS2R45, MRM1, PSTPIP2,
OLFM2, WDR7, MGAT4A, TIAM1, CYP1A1, GDPD3, ZNF407, SNAPC4, POLR2J, MFSD2B, ENKD1, ARG2, CLDN16, WASH3P, MEIS3P2, FOXD4, FOXD4L4, TAS2R33, OR2AG1, PRDM8, LCAT, FAR1, FGFR2, HMGA2, STC2,
CYP4F12, ARHGAP40, WASH6P, NHLH1, ZNF420, ZNF583, FKBP10, OPN3, CXXC5, LRRC49, FOXD4L6, INHBE, CRISP3, NIPAL1, HSPA4L, RAB42, NMRK1, FUT4, RORC, DSC3, SPATA25, GUF1, LETM2, AMOTL1, FOXA2,
PEX11A, SPRY4, CLDN1, HSPA1L, SAMD13, ACAA2, KCNIP2, CD83, BEND3, FGF12, AMH, SYNE2, S1PR3, ZNF790, SNRPN, PCED1B, ZNF879, FAR2, GPR37, FOXO1, IFITM10, GJA5, ESYT3, ZNF880, CADPS2,
IFFO2
